# HOXC8 (homeobox C8) (part 2 of 2)

Organism: Homo sapiens
Source: GTRD 20.06
Method: at least one ChIP-seq meta-cluster of the factor in the promoter, -1000 to +100 bp from the transcription start site

Bound genes, continued:
SAMD4B, MIR5091, SRPRA, ENSG00000237525, SNHG1, MSMP, ZNF821, F12, EYA3, PCNX4, ZC3H4, SACK1B, METTL16, SNRPD3, ENSG00000276302, NAA15, ZNF292, AC009097.4, MCM2, LOC124904522, SLC38A2, AP4B1, TMEM160, SIL1, ENSG00000259788,
KCTD3, JARID2-AS1, ZNF74, RFC1, ENSG00000184220, R3HDM2-DT, UBA6-DT, TPM2, MSRB1, MACIR, RNGTT, TIMM50, JMJD7, RTF1, ZNF839, ARL4A, CKS1B, AP4M1, ARRDC3, SLC22A4, CKAP2, SLC12A9-AS1, USP36, LINC01635, SLC39A3,
DIABLO, SCYL2, KNL1, VHL, RAB11A, CCDC146, TMEM11-DT, MRPL30, ATP6V1D, ENSG00000224043, HR, CCDC9, TRAIP, ENSG00000272762, ENSG00000228782, SIPA1L1, CLN5, AC069185.1, GABPA, KIF2C, ZBED5-AS1, ARL3, KLHDC4, TRIM9, ATP5PF,
NYAP1, ENSG00000260233, APOL2, TMEM205, BNIP3L, RPL23AP79, TEX264, TAFA2, LSM5, ATP6V0B, COX7A2L, ZBTB35, LEKR1, UBE2D2, ST3GAL1, DBI, ACTN3, DCXR-DT, HDAC6, CARNMT1, IFRD1, ATF2, ZNF639, BUD13, TBCA,
ENSG00000245322, NEU3, ABHD17B, MEA1, WHAMM, ENSG00000280046, RPS15A, FNTA, PIP4K2B, CHDH, AK2, SPAG4, CSNK1D, SCN4B, EMD, ADAM17, MRPS30-DT, VPS4B, AL118558.3, LOC124901405, HS3ST1, TRIB2, DNMT1, CD109-AS1, CDC14A,
CRTC2, CATSPERG, STARD6, AC022001.2, SNX5, RBM15, CABYR, EDEM2, SPOP, GCAT, TYMS, KIF9, FIBP, B4GALT2, COX17, LMTK2, COA1, GPSM3, ADAT1, ACTR1A, AP005137.2, LPXN, FAAP20, ACTN4, ATP2B1,
SDF2, LCORL, TSNAX-DT, AL023803.3, ENSG00000279691, PIGG, INO80B, MAPK7, STYX, Y_RNA, GTF2IP12, AC103591.3, LOC127814295, MICU2, ZNF786, EXOC8, LRRFIP2, R3HDM2, MTERF4, ENSG00000233825, PRKCI, SYVN1, USF3, ZDHHC4, ENSG00000233672,
HNRNPU, TMEM60, NAGK, ANTKMT, SNORA24, PARP6, AL138831.2, SPC25, ATXN2L, STEAP1, SPHK1, HEPH, PGK1, ENSG00000258311, CEP112, ZFTRAF1, AAK1, LSM2, FLT3LG, NDUFA3, AC013726.1, SNHG15, ESRP2, ZNF384, AMD1,
SLC30A6, SLC35B3, LMAN2L, GEMIN2, ATP13A1, AC020659.2, NR1H2, ITGA7, FBXO33, TNIP1, TMEM62, TMED4, PLEKHM1P1, ENSG00000253695, WDR27, ZNF687, ZFP91, CCDC47, ZNF407-AS1, SUPT4H1, FGFR4, RNY1, ITPKA, RND1, ST6GAL2,
SGTA, SECISBP2, NDUFS6, TMEM127, PLPP6, RPL9, SPTLC2, AHCTF1, UQCC1, NDUFC1, TMEM259, TPD52L2, GRPEL1, UQCR11, ENSG00000206828, MCM8, PIPOX, FDFT1, SEPTIN8, AKAP8, PISD, AC079305.3, VPS35L, ACTR2, THG1L,
MYOM2, ARHGEF12, SLC16A1, SNX3, RNASE11, LIX1L, RBM47, PRRG2, MPV17, AC093249.2, USP1, ZNF665, IRF3, PIERCE2, EIF3L, INF2, SPTAN1, RNU4-2, NAP1L1, TRMT112, C4orf33, LYPD5, CFAP36, CDK7, LTBR,
GSTA4, ITGB5, KIAA0753, FRG1-DT, USP35, MAPK6, ENSG00000269646, C11orf24, TBL1XR1, RNA5SP21, POLD3, DENND5B-AS1, ORMDL1, SQSTM1, MRPL53, XPO1, RAD54L, DSTN, AL138831.1, RAD50, AC104187.1, ERCC1, FBXO16, MYLK3, SRI,
CORO7, COX6C, TMEM41A, SRPK1, ENSG00000255234, PTGFRN, CIMIP2C, PARL, ADAP1, MBTD1, STXBP2, AHCYL2, CIC, AC008443.4, ENSG00000272752, EIF2S1, INO80C, SFXN2, COPS7B, AC073842.2, FBL, DSE, AP3M1, DLD, ENSG00000228791,
PAXBP1, NKIRAS1, AC009495.3, AL023881.1, CFAP210, DPY19L3, STAG3L5P, RAP1GDS1, ENSG00000281369, TMEM177, OFD1, PARN, DTWD1, DDX3X, KIZ, PCF11, DRC3, SOD2, HSPB9, SEC23B, CDK20, MZT1, TIMMDC1, DNAJC27-AS1, ATL2,
SND1, YWHAB, CTSD, BSDC1, NUDCD2, ENSG00000137843, PSMB8, ITPRIP, CLPTM1, TMEM223, ROR2, ENSG00000279140, MRPL19, AC103724.3, TMED2, PICART1, NFE2L1-DT, ELOB, AMOTL2, LINC00339, ENSG00000259522, SUCLG1, MTFR1L, ASAH1, MRM2,
UBL7-DT, PSME1, MIR3124, ARL15, RPA1, MIR4512, KLHL28, KEAP1, OSBPL9, ENSG00000255663, RILP, ENSG00000233806, VAPA, GNRHR2, NUFIP1, PTPN11, NARF-AS2, TOR4A, ADRM1, NOP56, BYSL, CYB5D1, DDX39B-AS1, RAE1, LAMP3,
GPAT3, LRP4-AS1, AP006621.1, WSB2, APBB2, SH2D2A, C18orf54, ZFAND4, AC007216.2, AL049840.4, MIR933, AC079907.1, NLRP1, MAPK14, BMS1P4-AGAP5, FAR1, CDK16, BAG5, ENSG00000254732, GUSB, PRR15L, PRCP, JARID2, TBL2, SRSF2,
RHBDD2, AC051619.7, PEX12, ARHGAP40, ZRANB2-DT, TMEM11, C11orf65, ENSG00000258017, MRPL32, EGR2, WDR75, FBXL17, COX6B1, AL157904.1, OVCA2, MALAT1, RAD51C, KCTD16, RALBP1, SLC27A5, EMC8, ZNF219, RNF170, NFX1, SLC35E3,
RAB11FIP1, RPS27L, VCF1, ENSG00000272524, STX12, INO80, HMCES, DNAJA4-DT, TMEM52, GATA6-AS1, TRIM2, B9D2, RPS6KB1, SH3RF2, RGL2, ZBTB37, KDM1A, MKNK1, IPO11, TSR1, PITRM1, DGAT1, FHL1P1, AL031123.2, RAD54B,
ENSG00000230310, FHOD1, ATP23, R3HDML-AS1, PSMC5, NOL11, BLOC1S1, ANP32E, PSMD4, MAPK6-DT, SPG11, ATP5MC2, IL17RB, ZNF263, AL391834.2, CD8A, IPO8, TLCD4, ENSG00000257512, GSS, TBCEL, INAFM1, MUC1, RTRAF, C14orf119,
AMZ2, AHCY, PRKAG1, UBE2Q1, MVD, ALAS1, PTPN6, AARS2, CBLL1, MARF1, MCM7, LAMP1, LRIG3, YBX2, ENSG00000235790, LINC00471, ZNF696, RGS5, CACUL1, TPGS1, TRIM27, RPL27, FAM86KP, EXOC4, RMC1,
ENSG00000273189, POT1, ARHGAP27, ARRDC3-AS1, WDSUB1, ENSG00000223478, RELL1, ENPP3, NDRG1, SYT12, TMEM14C, RSRC1, PGAM5, GMNN, AC128709.1, ENSG00000259424, ENSG00000224897, UNC45A, ENSG00000223734, PPP4R3A, ATG4C, MAML1, FIGNL1, ASNS, PRPF31,
EEF1A1, TARBP2, KANSL2, RSPH3, POLB, ENSG00000236519, LINC01144, ENSG00000254791, CERS6, SIKE1, ASTN2, RPS12, PEX11B, STAG3L4, AC090970.2, CBR3-AS1, AL034428.1, TOR3A, TMEM120A, DNAJC21, LINC01547, STXBP4, GATC, MIR5695, NUF2,
CPSF3, PPFIA3, RPLP0, HSD11B2, SEC62, DCAF11, NSD3, GPRC5A, RGP1, ACBD3, SNORD12C, ANKRD54, CHRAC1, COQ6, ATM, ENSG00000248121, DCAF7, NOL9, FABP5, DNAJB8, AKR1B10, AC018766.1, MSL2, CARS2, AL033528.2,
DNAJC24, H3C12, DCPH1, GDAP2, DDX19B, MET, WDR83, LOH12CR2, TIMM8A, BCKDHA, TRIM35, AC084018.1, RAB11FIP3, ASL, SCRN3, NIPAL3, SERTAD3, RPL7A, LHX1, CCT7, KATNB1, PPP2R1A, NFU1, AP000892.1, IL5RA,
SATB2, AC016027.1, TSN, MYL5, CLIC1, CEP350, KIAA1217, KCTD21, ZNF721, AC027449.1, THAP8, RPL5, PSMA2, SNHG32, MDH2, CCNY, ZZZ3, COQ9, PGLS-DT, ENO1, PTOV1, USP3, AC020910.5, VDR, MIR320A,
FTO, RBM26, PKD1-AS1, LRP6, MRPS12, CDK2, KIF3A, H4C1, STRAP, RNF115, CAST, LIAS, FSD1L, ZYX, TMEM209, ABHD14B, POFUT4, ACKR2, RAD51D, RPL35, SP7, AC012358.3, HNRNPUL2-BSCL2, RACGAP1, TUBD1,
RPLP1, FAM220A, DNAJB4, SNAPC5, IQCH, CKAP2-DT, BLZF1, ANAPC7, ENSG00000271849, NDE1, ENSG00000232104, AC080013.5, MIR4449, POLH, APEX2, CCDC34, ENSG00000277142, SPNS2, SBDS, TTC27, ENSG00000248092, WDR83OS, FTSJ3, ZMIZ1-AS1, VPS53,
MDM2, GID4, CYSRT1, CCDC171, VKORC1, AL162171.1, KLHDC1, TMEM169, SNORD48, PARS2, CNP, PKD1, ENSG00000281348, ENSG00000237753, REG4, ASCC1, PAPOLA, TMEM161B-DT, PLXNB1, SCP2, ICE1, GET4, MIGA1, FOXP2, PPP1R37,
ENSG00000254860, PCNX3, RAVER1, SERTAD3-AS1, ETV1, ADAM15, ENSG00000267001, MORC2, ENSG00000267059, SAE1, C19orf38, TEP1, GART, MYG1, AGFG2, RN7SKP193, VILL, HELQ, GTF2B, VEZT, CYRIB, LINC00886, PPIG, LINC02363, FAHD1,
SNORA7A, ATG101, WDR20, ENSG00000256861, POP5, GSK3B, ENSG00000264070, WDR82, ATF7IP2, AAAS, LOC101929609, USB1, NAPB, HNRNPA1, ZNF774, AC110769.2, BCAT2, PPP2R5C, PIGW, ENSG00000141979, ESYT2, RFX2, PTPA, CLDND1, GTSE1,
HNF4A, GPX1, GGNBP2, NAMPT, CDKN2C, LMO7, HOXB9, DNA2, MDC1, DAPK3, CAND1, TDP2, LRRC47, POLM, ENSG00000266824, PRR11, RRAS, MCMBP, RRP7BP, PAK1, STK10, CBR1, BTBD19, NDUFAF1, ENSG00000231770,
ENSG00000233396, ATAD2B, PSMC2, TMEM14B, EPHB3, ZNF584, MAP2K1, DCAKD, MTHFD2, DNAJC3-DT, NPY1R, FAM227A, MAK16, FBXO41, USP12, ING1, EMILIN2, HSD17B12, QTRT1, AC133552.5, ENSG00000245059, NABP1, ZC3H10, MRPL20, ZFP62,
ENSG00000266933, TARS2, AL451085.1, IER3IP1, SECTM1, RIC1, ZC3HC1, ATXN7L3, SMYD4, STXBP5-AS1, TBC1D19, AC074032.1, TAMM41, POLR3C, THEM4, TTK, SCRIB, INPP5K, LRCH3, TIGD4, JAG1, STPG1, H4C8, IER5L, UBE2G2,
LIPT1, TNFAIP3, KPNA5, INTS4, TSPYL4, CCDC159, TULP3, GLUD1P3, SUPT6H, RHEBL1, TRPM4, PPIL6, RNF13, HOOK3, AC114730.1, CCPG1, LINC03040, TMCO1, ANTXR2, ERH, MED29, CCDC28A-AS1, EPS8L3, NANP, ZRANB2,
RMND1, NME1-NME2, SCAMP3, AHSA1, ELP2, RNU6-2, SNORD28, NOD1, NXT2, UGDH, SMARCA5, LNPEP, SNRPB2, IFT88, PLEKHF2, SNORA13, STMP1, LINC-PINT, ZBED8, SLC25A42, STAG1, ENSG00000273674, NSUN4, TXLNGY, MYH9-DT,
ABCA5, ZFAND3, CEP95, PABPN1, VPS39, KPTN, SPACA5, PAWR, ACSL1, ARMC2, HSD11B1L, SUFU, USP22, SLAIN2, RNU2-17P, EIF2AK4, SBNO1-AS1, DDX39A, PIGP, RPSAP31, STK17B, PEF1, SLC37A4, ENSG00000275294, NUB1,
TYW1, HYCC1, PSMD3, TIGD1, ISG20, SERINC4, SNX11, NFKBIB, ENSG00000267858, ARHGEF17, TRPC4AP, COX11, EEPD1, SGK3, CDCA3, RING1, EIF3G, SEC61G, ZDHHC6, LAMTOR1, STOML1, VPS33A, SLC39A6, AL356019.1, RPS19,
RGMB-AS1, GPN3, RBM28, ZFHX2, WIPF2, ENSG00000255439, FBRS, MRPS31, SLC27A4, PANK3, TMED1, BUD13-DT, ENSG00000248884, AC083843.2, SPESP1, FAM76A, MGAT2, ENSG00000224032, SLC49A4, ACAT2, ENSG00000236677, EGLN2, CDKN3, RPLP2, RPL6,
MRPL27, ZNF337-AS1, GLG1, MIR194-2HG, GGPS1, WIZ, NAB1, ZNF767P, SHC1, NUP43, CD2BP2, TAF15, AC008763.1, AP001267.2, ENSG00000230641, SLC25A46, OSER1, COX8A, SEH1L, MOCS2-DT, STK11IP, COG2, POLR1F, IFT20, ZNF687-AS1,
WDR3, FBXW11, TMEM126A, ARL2, TGFA, CAPN8, ABCF3, MANF, MYL6B, RPL7L1, AP001437.1, FNDC3B, ASNSD1, ZNF8-ERVK3-1, HPSE, MARCOL, TSSK3, STK40, PHOSPHO2, LINC03146, VPS29, QARS1, TMEM123-DT, SELENOT, C3orf38,
ENSG00000279227, IDH1, KLHL20, COQ7-DT, HSD17B6, CD109, LRPPRC, OSER1-DT, ADAT2, BRAP, HECTD4, TRIM32, RUSC2, SHMT1, GATAD1, AGAP2-AS1, SOS1, STAG1-DT, ALAD, AP4E1, ENSG00000250644, ADSL, MAPKBP1, SLC25A51, AFG3L2,
CENPP, RAD23B, ANAPC1, ETFBKMT, FSTL4, KMT5C, E4F1, GLCE, MAF1, C6orf136, AF129075.2, ILF3, SEC1P, ATP8B1, SETD6, EEF1B2, CBX8, PPP1R3B, C11orf98, TAF1B, ATP5PO, PEX39, COXFA4, PPME1, WDR5B,
AKAP1-DT, BNIP2, AC004895.1, PLPBP, ENSG00000260526, SLC50A1, SNORD101, MTFR2, AL109945.1, CYFIP1, HNF1A, OTUB1, CMC2, BTBD1, PRR5L, PYM1, WARS2-AS1, ENSG00000120709, TTC14, CAPS2, AHI1, ITGB1, GABPB2, ZMAT5, DPH5-DT,
SNHG10, NOP2, CARMIL1, MTSS1, NAB2, SLCO4C1, ENSG00000273155, KLHL18, NAA16, EMC2, AVL9, SWT1, FKBP11, RNF40, ECHDC2, TRAK1, ZNF800, AEN, ENDOV, KIFBP, BMS1P4, MRPL44, ZFAS1, ZNF121, AL590714.1,
KMT5A, ENSG00000274760, PRR14L, ENSG00000246877, AC243960.1, TMEM232, SPINT1, KIFC1, NAE1, NXNL2, DHPS, HMMR, GAR1, TEF, ATPAF2, DUS4L, EIF2B5, ZSCAN32, TMEM14B-DT, ENSG00000258653, ENSG00000283451, NPHP1, GADD45B, UFC1, RAB40C,
SRRM1, MDM4, ENSG00000271888, THRAP3, CERS5, CCDC90B, BTNL8, SKIC8, CACNB3, MIR4653, RNF26, TP53BP1, ATF7IP, DHRS11, FGD5-AS1, DUSP6, COG8, KLRG1, ATP5MF, PHYH, SLC25A3, KBTBD4, AP005432.2, CENPF, ZNF138,
DMAC2L, AFTPH, FBF1, CAPN15, CEP164, ENSG00000280571, NEMP1, C12orf60, LARS1, KIF13A, ENSG00000256643, MRPS24, RPS23, RPL17-C18orf32, NFS1, MAT2A, WDR81, GFUS, ENSG00000280138, SLC27A3, HMGN4, NRSN2-AS1, PMS2, TRIB1, SH3D19,
RNF103, JMY, ANKRD10, PSMB9, ENSG00000244573, RAD9B, USP3-AS1, RPL14, AC027644.3, HYKK, COQ8B, AC008403.3, TMEM50B, SMG9, ENSG00000257800, DNAJC25, TUBG2, MFSD11, PRRC1, DPP9, ENSG00000279259, RAF1, SNHG8, AC018521.2, AL161937.1,
DDX39B, DDX51, PGAP3, DPH5, ASCC3, RPS13, MAP3K12, EPM2A-DT, ENSG00000280987, NRL, POC1A, PEX26, DHX40, RNU7-27P, MNX1, CHD8, MPG, OGG1, LYRM2, RPGRIP1L, RBM34, FMC1-LUC7L2, HMOX2, CCDC77, TLCD1,
TMX1, TTC3, PFDN2, XRN1, ENSG00000233483, FAM174C, STYXL1, KLHL26, MANBAL, ACAD9, CLK1, LIN52, AC020978.4, EXOSC5, RNPS1, RNASEH1, UBXN2A, ERBB2, WASHC3, PEMT, P4HTM, ENSG00000227036, PRR4, ENSG00000280277, SLC38A9,
CCT8, PDE4C, PMPCB, FOXP1, RREB1, RPS10-NUDT3, SYNJ2, RNASEK-C17orf49, MFSD8, MIF4GD, ENSG00000256500, MRPS10, RNU6-1026P, LRFN4, SH3PXD2A-AS1, TMEM170A, IFT140, OGFOD2, ZFYVE27, EIF2S2, ENSG00000245750, SYNJ2BP-COX16, DPM3, BMP7, RGMB,
ENSG00000179362, SYNJ2BP, DPP8, RUBCN, TTC5, ZNF317, PSTK, DEAF1, PHTF2, C18orf32, CS, NFATC2IP, RAD1, ULK4, TECR, CDON, ABCC3, WWOX, SPRTN, SLC30A7, ENSG00000214439, EIF3J-DT, TPRG1, MON1A, SMPD2,
LPIN3, STARD10, AC007029.1, LOC105370921, DDX5, ENSG00000268061, FERMT2, PCDH1, RNF216, RRP9, RNF181, ENSG00000279407, MATN1, SEC22B, ARHGAP19, NUDC, TTC13, PLEKHA8P1, RBP3, THOC1, SGSM3, SYNGR4, KITLG, ENSG00000229539, BCL2L12,
UGT2B7, FEM1A, PHF12, SNHG17, GNAI3, GIRGL, REX1BD, C12orf75, ENSG00000255045, NSD2, HSPA5, RNU5B-1, ARL2-SNX15, LINC03064, BTBD6, AAMP, SLC26A6, LOC105370103, ARHGEF7, CALM2, TM2D2, SNX13, ENSG00000260806, MUS81, SEC24A,
TRAPPC5, FAM185A, BCLAF1, ABCA17P, IKBIP, PLAUR, ITGB1BP1, PIERCE1, LOC105369167, ENSG00000259164, ARG2, ENSG00000256646, MBP, ARL1, C9orf85, B3GAT3, RPL21P19, ENSG00000267321, PNPLA6, FAM227B, ULK3, USP15, TRIM47, TXLNA, OXLD1,
SFN, GRHPR, SNORD43, CTSC, ALG11, ENSG00000196826, MGME1, PRORSD1P, KIFAP3, AC010976.1, ZBTB4, GAS5, SCO1, H4C4, SLC26A2, WDR37, CCDC157, MIDN, GTF2H5, SCLT1, WDR31, CLDN4, BIRC2, PDCD2L, CYP2E1,
TBC1D22B, HBS1L, C2CD3, CCDC192, GOT1, TYW1B, AC078880.1, SINHCAF, EIF2S3, GPATCH11, TIPIN, CD164, STAT1, TM9SF1, ETS2, DDX50, PAGR1, AC015802.4, COMMD4, ENSG00000242797, NAMPT-AS1, CRAT, NAT10, RAET1K, AC010761.6,
GSTO2, ANKAR, AL442128.2, DCLRE1A, KIF23, ENSG00000187534, NUDT6, LINC02482, GLYCTK, HNRNPR, NDUFS3, SNORD118, ENSG00000283189, ELP3, LYPLA2, NDUFS1, U2AF2, RIC8B, ANKRD17, IMPA2, SHOC2, COMMD1, CFAP43, TNFRSF10A-DT, AC090607.5,
AL353708.1, TTC22, SLC12A2-DT, ZC3H6, RPL39, AP1AR, HBEGF, FAM3D, TIMELESS, TRIM59, BORCS5, PPP1R11, ZBTB43, CCDC25, COX19, TMEM39A, SF3B4, ENSG00000224157, NAXE, RPP40, MSANTD2-AS1, ZNF740, RAB21, SLC8B1, WDR7,
MRPL36, AC010327.5, SLC20A1, ENSG00000234690, ZSCAN2, TMEM41B, RNF138, UIMC1, DRAM2, CCDC30, PDE4D-AS1, SAP30L-AS1, ENSG00000245281, NT5C3A, DGKD, PHF20, DHX15, LMTK3, FTX, ANO4, TMEM69, IL5, TMEM181, EHBP1, ZFPL1,
RAD51-AS1, QDPR, M6PR, DALRD3, SBNO1, USP32, DTD1, CIPC, POLR3D, OGFOD1, FANCA, COQ5, BIN3, FAN1, GPATCH8, USP21, DNAJA3, DTYMK, ARHGAP32, ENSG00000265008, PNKD, HOMER1, LOC124903031, SPRY4, ZNF580,
PNPT1, NUP85, SETDB2, TXN2, TSNAX-DISC1, SNX1, PTCD1, ZNF593, OSCAR, PPP2R3B, ETV7, PFDN4, APEH, LINC01126, RNF225, LRP2BP, HNRNPH3, GLUL, ZBTB8A, GAR1-DT, PFDN5, ENSG00000283208, ENSG00000235214, SAR1A, SDAD1P1,
DTWD2, PSMC6, ARF6, ENSG00000261002, ARRDC4, GLTC1, MARK4, AP001178.1, WBP2, CHMP7, FNTB, RPL37A, CAPRIN2, VWA7, AC078929.1, PNRC2
